M14.39 Cell cycle
Homo sapiens, BloodGen3 blood transcription modules

Module aggregate: A34
Method: co-expression across 16 blood transcriptome conditions

Genes (18):
- ANO6 (anoctamin 6)
- C12orf76 (chromosome 12 open reading frame 76)
- C1orf198 (chromosome 1 open reading frame 198)
- TCEAL9 (transcription elongation factor A like 9)
- GP6 (glycoprotein VI platelet)
- H2BC8 (H2B clustered histone 8)
- CDKN1A (cyclin dependent kinase inhibitor 1A)
- CTSA (cathepsin A)
- H3C7 (H3 clustered histone 7)
- TMEM185A (transmembrane protein 185A)
- H3C10 (H3 clustered histone 10)
- LAPTM4B (lysosomal protein transmembrane 4 beta)
- BEX3 (brain expressed X-linked 3)
- FAH (fumarylacetoacetate hydrolase)
- TAX1BP3 (Tax1 binding protein 3)
- PRUNE1 (prune exopolyphosphatase 1)
- ARHGAP21 (Rho GTPase activating protein 21)
- PDLIM1 (PDZ and LIM domain 1)
